Organism: Homo sapiens
Source: TFLink, small- and large-scale evidence

Targets (127):
ZNF7, SRRM5, ATP5MK, NPRL3, RCC2, CHRD, SMC2, HERC3, KMT2D, NPTX1, ZNF576, GGA1, RCAN1, CCDC136, ZNF511, MPP2, EIF3B, CYC1, USP16, AHSA1, SSU72, C1orf174, SIAE, SPTB, WDR83OS,
FLVCR1, SLC66A1, USP47, BRSK2, ARSA, IRGQ, ZNF407, HEXIM1, TAFA3, KPTN, TTLL2, ZNF148, SMPD4, SEMA3F, JRK, RASA1, MROH6, FAM76A, ASH2L, ZNF410, KRR1, CELSR2, SPRR3, ADAM15, MAN2C1,
ATF7, EPB41L5, TRIM41, RPS3A, TNFSF13, FBXO31, INCA1, PTGES2, MAT2A, KIF1C, OPTN, CSNK1E, RDH12, FRS2, RAB12, CCL20, STXBP1, RC3H1, ANKH, HOMER1, TMBIM1, CALM3, PTPRG, GAPDH, KICS2,
RGS5, DPP9, PZP, ZNG1E, TFEC, ZNG1C, NDUFAF1, PYCR2, SPA17, NOSIP, FIS1, ERRFI1, UBE2V1, CNOT1, WDR83, AATF, CALM1, CALM2, CWC25, MCF2, KDM2A, STK36, SDHAF3, DSP, ELAPOR1,
ATRX, GCDH, FBXO38, SECTM1, MEIS2, RPA2, MIPOL1, DPYSL4, NUF2, PDLIM1, RALGPS2, PITPNA, CYP4Z1, RYR1, EFCAB14, ELF1, ANO10, SNX15, RNF25, ZNF184, RIC8A, FAM89B, PDCD11, TBC1D8, ZNF687,
CNTNAP4, AP3M2

Transcription factor: COBLL1 (cordon-bleu WH2 repeat protein like 1)
